Organism: Homo sapiens
Source: Harmonizome dataset Pathway Commons Protein-Protein Interactions
Set type: interacting protein
Association: protein-protein associations from low-throughput or high-throughput protein-protein interaction data
Measurement: association by data aggregation

Genes (983):
A1CF, AARS1, ABCE1, ABCF1, ABT1, ACAT1, ACLY, ACO2, ACOT9, ACP1, ACSM3, ACTB, ACTC1, ACTN1, ACTN4, ACTR2, ACTR3, ADAMTSL4, ADD1, ADD3, AFDN, AHNAK, AIFM1, AIMP1, AIMP2,
AK2, AKAP8, AKR7A2, ALDH18A1, ALDOA, ALKBH7, ALYREF, ANKHD1, ANKRD17, ANP32B, ANXA1, AP2A1, AP2M1, AP2S1, APEX1, API5, APOE, APRT, ARCN1, ARF5, ARHGEF2, ARL2, ARPC3, ARRB1, ARSB,
ASCC3, ASF1A, ASPH, ATAD3A, ATIC, ATP5F1A, ATP5F1B, ATP5F1C, ATP5ME, ATP9A, ATXN1, ATXN2L, AUH, BACH1, BAG3, BCLAF1, BLVRB, BMI1, BOLA2, BRI3BP, BUB3, BUD23, BUD31, BYSL, C19orf53,
CACYBP, CAD, CAPN1, CAPNS1, CAPRIN1, CAPZA1, CAPZB, CBL, CBX3, CCAR1, CCDC124, CCP110, CCT2, CCT3, CCT4, CCT5, CCT6A, CCT7, CCT8, CD2AP, CDC5L, CDK1, CEP97, CFL1, CHCHD1,
CHCHD3, CHD4, CHMP2A, CHMP4B, CIRBP, CKAP5, CLIC1, CLPB, CLTA, CLTC, CNBP, CNOT1, CNOT11, CNOT12, CNOT2, CNOT3, CNP, COASY, COBLL1, COPA, COPS5, CORO1C, CPSF1, CPSF2, CPSF6,
CPSF7, CRKL, CSDE1, CSE1L, CSNK1A1, CSNK2B, CSTF3, CTNND1, CTSD, CTSH, CUL3, CWF19L1, CYCS, DARS1, DAZAP1, DBN1, DBR1, DDOST, DDX1, DDX17, DDX18, DDX21, DDX27, DDX39B, DDX3X,
DDX3Y, DDX42, DDX46, DDX47, DDX5, DDX50, DDX54, DDX55, DDX6, DECR1, DEK, DHRS2, DHX15, DHX16, DHX30, DHX38, DHX9, DIAPH1, DIS3, DKC1, DNAH1, DNAH2, DNAJB11, DNAJC7, DNAJC9,
DNM2, DNMT1, DPY30, DRG1, DTYMK, DUS3L, DYNC1H1, EBNA1BP2, EDC4, EEF1B2, EEF1D, EEF1E1, EEF2, EFTUD2, EHHADH, EIF2S1, EIF2S2, EIF2S3, EIF3A, EIF3B, EIF3C, EIF3D, EIF3E, EIF3F, EIF3G,
EIF3H, EIF3I, EIF3K, EIF3L, EIF3M, EIF4A1, EIF4A3, EIF4B, EIF4E, EIF4G1, EIF4G2, EIF4G3, EIF4H, EIF5B, ELAVL1, EMD, EMG1, EML4, EP400, EPB41L2, EPB41L5, EPN1, EPRS1, EPS15, EPS15L1,
ERH, ERI1, ERLIN1, ESD, ESF1, ESR1, ESYT1, ETF1, ETFBKMT, EWSR1, EXOSC4, EXOSC6, FAM222A, FAM222B, FARP1, FARSB, FASN, FASTKD2, FBL, FEN1, FERMT3, FHOD1, FKBP4, FLNA, FLNB,
FLNC, FLOT1, FMR1, FN1, FSCN1, FTSJ3, FUBP1, FUBP3, FUS, FXR1, G3BP1, G3BP2, GALK1, GANAB, GAPDH, GAR1, GART, GCN1, GEMIN5, GLRX3, GLYR1, GMPS, GNAI3, GNB1, GNB1L,
GNB2, GNB4, GNL2, GNL3, GOLGA2, GOLGA7, GP1BB, GPKOW, GRB2, GRB7, GRWD1, GSN, GSTK1, GSTP1, GTF2B, GTF2E1, GTF2E2, GTF2I, GTPBP1, GTPBP10, GTPBP4, GUF1, H1-0, H1-10, H1-2,
H1-4, H1-5, H2BC13, H3-3A, H3-4, H4C6, HACD3, HADHA, HADHB, HARS1, HARS2, HBA2, HBE1, HBG1, HBG2, HBZ, HDAC1, HDAC2, HDLBP, HEATR1, HEXIM1, HEXIM2, HIP1, HIP1R, HK2,
HKDC1, HMGA1, HMGB1, HMGB2, HMGB3, HNF4A, HNRNPA0, HNRNPA1, HNRNPA1L2, HNRNPA2B1, HNRNPA3, HNRNPAB, HNRNPC, HNRNPD, HNRNPDL, HNRNPF, HNRNPH1, HNRNPH3, HNRNPK, HNRNPL, HNRNPLL, HNRNPM, HNRNPR, HNRNPU, HNRNPUL1,
HP1BP3, HS2ST1, HSD17B10, HSD17B4, HSDL2, HSP90AA1, HSP90AB1, HSPA1B, HSPA5, HSPA8, HSPA9, HSPB1, HSPD1, HSPE1, IARS1, IGF2BP1, IGF2BP2, IGF2BP3, IGF2R, IGHG1, IK, ILF2, ILF3, IMMT, IMP3,
IMPDH2, INPPL1, INTS1, IPO5, IPO7, IQGAP1, ISG15, IST1, ITCH, ITGA4, ITGA5, ITSN2, JUP, KARS1, KCNAB1, KCNAB2, KHDRBS1, KHSRP, KIDINS220, KIF2C, KIFC1, KPNA2, KPNB1, KRT16, KRT19,
KRT2, KRT6A, KRT8, KRT9, LACTB, LAD1, LARP1, LARP4, LARP4B, LARS1, LDHA, LGALS1, LIG3, LMNA, LMNB1, LONP1, LRPPRC, LRRC47, LRRC59, LSM1, LSM12, LSM14A, LSM14B, LSM2, LSM3,
LSM6, LSM7, LUC7L, LUC7L2, LUC7L3, LUZP2, LYAR, LYPLA1, LYPLA2, LYZ, MACF1, MACROD1, MACROH2A1, MAP1S, MAP4, MAP4K4, MAPK1, MAPRE1, MARCKS, MARCKSL1, MARK2, MARK3, MARS1, MATR3, MBNL1,
MCM2, MCM3, MCM4, MCM5, MCM7, MDN1, ME2, MED15, MEMO1, METTL1, MICU1, MIDEAS, MIF, MKI67, MLH1, MOGS, MPHOSPH10, MPO, MRM1, MRPL19, MRPL43, MRPS12, MRPS23, MRPS9, MRTO4,
MSH2, MSH6, MTDH, MTHFD1, MTHFD1L, MTREX, MYBBP1A, MYH14, MYH9, MYL6, MYO18A, MYO1B, MYO1C, MYO6, NAA15, NAA38, NACA, NAPA, NARS1, NARS2, NAT10, NDUFA2, NDUFS1, NDUFS3, NEDD4,
NELFA, NELFB, NELFCD, NFATC2IP, NLK, NME1, NME2, NMT1, NOA1, NOB1, NOC4L, NOLC1, NONO, NOP2, NOP56, NOP58, NOP9, NPLOC4, NPM1, NQO1, NSUN2, NTPCR, NUCLEOLIN, NUDC, NUDT21,
NUMA1, NUP153, NUP155, NUP188, NUP210, NUP214, NUP93, NXF1, OBI1, P4HB, PABPC1, PABPC4, PABPN1, PAFAH1B3, PAICS, PARP1, PASK, PBXIP1, PCBP1, PCBP2, PCM1, PCMT1, PDCD10, PDCD6, PDCD6IP,
PDF, PDHA1, PECR, PEG10, PEG3, PELP1, PES1, PFDN2, PFKL, PFKP, PFN1, PGAM5, PGD, PHB1, PHB2, PHF3, PHF5A, PHGDH, PI4KA, PICALM, PIK3R2, PIN1, PIP4K2A, PKM, PLEC,
PLK1, PLOD1, PLXNA2, PMS1, PMVK, PNO1, PNP, POLD1, POLD2, POLD3, POLDIP3, POLR1C, POLR2A, POLR2B, POLR2C, POLR2E, POLR2H, POLR3A, POLR3C, POLR3D, POLRMT, POP1, POP4, POP5, PPA1,
PPIA, PPID, PPIH, PPIL1, PPP1CA, PPP1CB, PPP1CC, PPP1R10, PPP2R1A, PPT1, PRDX1, PRDX2, PRDX6, PRKCI, PRKDC, PRMT1, PRMT5, PRP4K, PRPF19, PRPF3, PRPF31, PRPF6, PRPF8, PRRC2A, PRRC2C,
PSIP1, PSMA1, PSMA4, PSMA7, PSMB1, PSMB2, PSMC5, PSMC6, PSMD11, PSMD12, PSMD13, PSMD2, PSMD3, PSMD9, PSME3, PSPC1, PTBP1, PTBP3, PTGES3, PTPN11, PTPN23, PUF60, PUM1, PUS1, PUS7,
PYCR1, QARS, QKI, RAB10, RAB35, RAC1, RAC2, RACK1, RAN, RANBP1, RANBP2, RANGAP1, RAP1B, RAP2B, RARS1, RASAL3, RAVER1, RBBP4, RBBP7, RBM10, RBM12, RBM14, RBM15, RBM19, RBM22,
RBM27, RBM28, RBM3, RBM39, RBM4, RBM42, RBMX, RCC1, RCC2, RECQL, RFC1, RFC4, RNMT, RPA1, RPL10, RPL10A, RPL11, RPL12, RPL13, RPL13A, RPL14, RPL15, RPL17, RPL18, RPL18A,
RPL19, RPL21, RPL22, RPL23, RPL23A, RPL24, RPL26, RPL26L1, RPL27A, RPL3, RPL30, RPL31, RPL32, RPL35, RPL36, RPL36A, RPL36AL, RPL37, RPL37A, RPL38, RPL4, RPL5, RPL6, RPL7, RPL7A,
RPL8, RPLP0, RPN1, RPN2, RPP30, RPP38, RPS10, RPS11, RPS12, RPS13, RPS14, RPS15A, RPS16, RPS17, RPS18, RPS19, RPS2, RPS20, RPS21, RPS23, RPS24, RPS25, RPS26, RPS27, RPS28,
RPS29, RPS3, RPS3A, RPS4X, RPS4Y1, RPS4Y2, RPS5, RPS6, RPS7, RPS8, RPS9, RPSA, RRP12, RSL1D1, RTCA, RTCB, RTRAF, RUVBL1, RUVBL2, RXRB, S100A7, S100A8, SAR1B, SARS1, SART1,
SART3, SCAF11, SCAF4, SCAP, SCRIB, SCYL2, SDAD1, SDCBP, SDHA, SDHB, SEC24C, SEC31A, SEPTIN7, SERBP1, SF1, SF3A1, SF3A3, SF3B1, SF3B2, SF3B3, SF3B5, SFPQ, SGPL1, SHANK2, SHMT2,
SHOC2, SIRT7, SKI, SLC25A5, SLC2A1, SLIRP, SMAD4, SMARCA4, SMARCA5, SMARCC1, SMARCE1, SMCHD1, SMU1, SMURF2, SND1, SNRNP200, SNRNP70, SNRPA, SNRPA1, SNRPB2, SNRPC, SNRPD1, SNRPD2, SNRPD3, SNRPE,
SNRPF, SNX3, SPART, SPATS2L, SPTAN1, SPTBN1, SREK1, SRI, SRM, SRP14, SRP9, SRPK1, SRPK2, SRPRA, SRRM1, SRRM2, SRRT, SRSF1, SRSF11, SRSF2, SRSF3, SRSF4, SRSF5, SRSF6, SRSF7,
SRSF9, SSB, SSBP1, SSRP1, STAT5B, STAU1, STIP1, STMN1, STOM, STON2, STRAP, SUB1, SUPT16H, SUPT5H, SUPV3L1, SYK, SYNCRIP, TAF15, TAGLN2, TARDBP, TARS1, TARS2, TBC1D15, TBL2, TCERG1,
TCOF1, TCP1, TF, TFAM, TFB2M, TFPI, TFRC, THRAP3, THUMPD1, TIA1, TIAL1, TJP1, TJP2, TLE3, TMEM214, TMPO, TNPO1, TOMM34, TOP1, TOP2A, TOP2B, TOX4, TPR, TRA2B, TRAP1,
TRIM25, TRIM28, TRIP12, TRMT112, TRMT2A, TRMT6, TRMT61A, TRPS1, TSLIG2, TSLIG3A, TSLIG3B, TSN, TSR1, TTC9C, TTLL12, TUBA1C, TUBB, TUBB4B, TUBB6, TUFM, TXN, TYMS, U2AF1, U2AF2, U2SURP,
UBAP2, UBB, UBC, UBE2E3, UBE2H, UBE2M, UBE2NL, UBL5, UBR4, UBTF, UCK2, UHRF1, UNC45A, UPF1, USP10, USP39, USP7, UTP18, UTP3, VAMP2, VAMP8, VAPA, VARS1, VARS2, VASP,
VCAM1, VCL, VCP, VDAC1, VDAC2, VIM, VPS35, VTA1, WDCP, WDR36, XAB2, XPO1, XPO5, XRCC1, XRCC5, XRCC6, XRN2, YARS1, YBX1, YBX3, YEATS2, YES1, YTHDF2, YWHAB, YWHAE,
YWHAZ, ZC3H15, ZC3H4, ZC3HAV1, ZNF787, ZP3, ZRANB2, ZYX

Gene list: UBAP2L
ubiquitin associated protein 2-like.  (NCBI Entrez Gene Database, 9898)
Link: http://www.ncbi.nlm.nih.gov/gene/9898
